# ABplppapaaa

Organism: Caenorhabditis elegans
Source: WormBase anatomy annotations

embryonic cell

Genes expressed here (4):
- egl-18 (Putative transcription factor egl-18): WBPaper00004833
- elt-6 (Transcription factor elt-6): WBPaper00004833
- ten-1 (EGF-like domain-containing protein;Teneurin-1;Tox-GHH domain-containing protein): WBPaper00025239
- hcp-3 (Histone H3-like centromeric protein hcp-3): uncertain, WBPaper00005281

Identifier: WBbt:0006550
Parent terms: is a embryonic cell
